# FENOLDOPAM MESYLATE

Organism: Homo sapiens
Source: DSigDB
Evidence: PubChem bioassay activity

Targets (11):
- ABL1 (ABL proto-oncogene 1, non-receptor tyrosine kinase)
- BLM (BLM RecQ like helicase): Potency 24.1489 uM
- DRD2 (dopamine receptor D2)
- DRD3 (dopamine receptor D3)
- GFER (growth factor, augmenter of liver regeneration): AC50_uM 1.373 uM
- HTR5A (5-hydroxytryptamine receptor 5A)
- MRGPRX1 (MAS related GPR family member X1)
- RAD52 (RAD52 DNA repair protein): AC50_uM 21.7 uM
- RIN1 (Ras and Rab interactor 1)
- TAAR1 (trace amine associated receptor 1): EC50 2.703 uM; IC50 8.044 uM
- WRN (WRN RecQ like helicase): Potency 19.1821 uM
